# translation release factor activity, codon specific

Organism: Bos taurus
Source: Gene Ontology annotations
Aspect: molecular function
Evidence codes: IBA biological aspect of ancestor; IEA electronic annotation; ISS sequence or structural similarity

A translation release factor that is specific for one or more particular termination codons; acts at the ribosomal A-site and require polypeptidyl-tRNA at the P-site.

Genes annotated directly (3):
- ETF1 (eukaryotic translation termination factor 1): enables, IBA
- MTRF1 (mitochondrial translation release factor 1): enables, ISS; IEA
- MTRF1L (mitochondrial translation release factor 1 like): enables, IEA

Identifier: GO:0016149
Parent terms: is a translation release factor activity
